pronephric nephron development
Canis lupus familiaris, Gene Ontology annotations

The process whose specific outcome is the progression of the pronephric nephron over time, from its formation to the mature structure. A pronephric nephron is the functional unit of the pronephros.

Identifier: GO:0039019
Parent terms: is a nephron development; part of pronephros development
Aspect: biological process
Evidence codes: IEA electronic annotation; ISS sequence or structural similarity

Genes annotated directly (1):
- SEC61A1 (SEC61 translocon subunit alpha 1): involved in, IEA; ISS
